# labyrinthine layer morphogenesis

Organism: Homo sapiens
Source: miEAA, miRPathDB GO Biological process mature

microRNAs (3):
hsa-miR-22-3p, hsa-miR-34a-5p, hsa-miR-604
